PPP3CA (Homo sapiens): relations recorded in MSigDB transcription factor motif sets

PPP3CA has its expression controlled by EGR1; EGR2; EGR3; ELF1; FOXF2; FOXN1; GABPA; GABPB2; IL10; KAT2B; MAZ; MEIS1; MTF1; MYOD1; PAX2; PITX2; REPIN1; SMAD4; TFAP4; TGIF1; ZBTB14.